# extracellularly glutamate-gated chloride channel activity (GO:0008068)

Organism: Mus musculus
Source: miEAA, GO Annotations indirect mature

microRNAs (20):
mmu-miR-1199-5p mmu-miR-301b-3p mmu-miR-713 mmu-miR-297b-3p mmu-miR-466a-3p mmu-miR-1188-5p mmu-miR-466o-3p mmu-miR-1306-5p mmu-miR-466l-3p mmu-miR-467g mmu-miR-466m-3p mmu-miR-1264-3p mmu-miR-466d-3p mmu-miR-466e-3p mmu-miR-17-5p mmu-miR-19b-3p mmu-miR-350-3p mmu-miR-876-3p mmu-miR-140-5p mmu-miR-139-5p
